Disease: spermatogenic failure 15
Species: Homo sapiens
Database: Alliance of Genome Resources disease annotations
Description: A spermatogenic failure that is characterized by autosomal recessive inheritance of azoospermia that has material basis in mutation in the SYCE1 gene on chromosome 10q26.
Identifier: DOID:0070172
Synonyms: SPGF15
Parent terms: is a autosomal recessive disease; is a spermatogenic failure; is a azoospermia
Evidence codes: IAGP association of genotype and phenotype

Associated genes (1):
- SYCE1 (synaptonemal complex central element protein 1): implicated, IAGP
